Relations of Homo sapiens RNA5S9 in curated interaction databases, through Pathway Commons

RNA5S9 interacts with TRIM25 (BioGRID) [PMID 29117863].